Organism: Homo sapiens
Source: Enrichr library DSigDB
Set type: genes related to a drug: targets, kinase assay hits, perturbation signatures and literature links
Resource: http://tanlab.ucdenver.edu/DSigDB/DSigDBv1.0/

Genes (22):
MCL1 VDR KEAP1 CYP2D6 CHRM4 BCL2L1 PRMT1 CYP1A2 DRD2 DRD1 TNNT2 OPRM1 TNNI3 HTR1A EHMT2 DRD3 MAPT NFE2L2 TNNC1 HTR5A HTR1D PREPL

Gene list: Agroclavine TTD 00001847
